# negative regulation of lamellipodium morphogenesis

Organism: Gallus gallus
Source: Gene Ontology annotations
Aspect: biological process
Evidence codes: IEA electronic annotation

Any process that stops, prevents or reduces the frequency, rate or extent of lamellipodium morphogenesis.

Genes annotated directly (1):
- KANK1 (KN motif and ankyrin repeat domains 1): involved in, IEA

Identifier: GO:2000393
Parent terms: is a negative regulation of developmental process; is a negative regulation of lamellipodium organization; is a regulation of lamellipodium morphogenesis
Regulates: negatively regulates lamellipodium morphogenesis
